Organism: Homo sapiens
Source: Harmonizome dataset Pathway Commons Protein-Protein Interactions
Set type: interacting protein
Association: protein-protein associations from low-throughput or high-throughput protein-protein interaction data
Measurement: association by data aggregation

Genes (1):
APP

Gene list: ERVFRD-1
endogenous retrovirus group FRD, member 1. Many different human endogenous retrovirus (HERV) families are expressed in normal placental tissue at high levels, suggesting that HERVs are functionally important in reproduction. This gene is part of a human endogenous retrovirus provirus on chromosome 6 that has inactivating mutations in the gag and pol genes. This gene is the envelope glycoprotein gene which appears to have been selectively preserved. The gene's protein product plays a major role in placental development and trophoblast fusion. The protein has the characteristics of a typical retroviral envelope protein, including a cleavage site that separates the surface (SU) and transmembrane (TM) proteins which form a heterodimer. [provided by RefSeq, Jun 2012] (NCBI Entrez Gene Database, 405754)
Link: http://www.ncbi.nlm.nih.gov/gene/405754
